# MXD1 (MAX dimerization protein 1)

Organism: Homo sapiens
Source: GTRD 20.06
Method: at least one ChIP-seq meta-cluster of the factor in the promoter, -1000 to +100 bp from the transcription start site

Bound genes (696):
LINC01730, ZNF425, AC025822.2, CALU, AC078929.1, GOLPH3L, GTF3C2, RAB14, ENSG00000255139, RN7SK, TMEM259, NIPBL, ENSG00000236352, TTI2, CHMP4C, MMADHC-DT, ZNF627, ST7L, GOLGA5, MRRF, ANKRD55-AS1, YEATS4, ERCC1, TIAL1, CENPP,
FBXW11, VPS41, STIM2, CLNS1A, MFSD11, SATB2, BTG3-AS1, LINC01806, RPS6, GTF3C2-AS2, NLN, SRP14, SNAP23, SLC38A11, SERPINB5, ENSG00000229989, CAAP1, CHAMP1, SLC35G1, CCDC47, MST1L, ATP5F1B, TTC19, BMP4, DUSP28,
ELOF1, LARP7, ENSG00000273015, MCCC1, CBFB, SMTN, CEP63, DHX8, ENSG00000239569, PPP1CB, ENSG00000236848, HINFP, UNK, LMAN2L, CKAP2, PAIP2, ARRDC3, NFKBIZ, CDKN1B, SLC4A1AP, ERCC6, LIMA1, AL138966.2, CCNL1, GCNT3,
HMBOX1, HIBADH, MOCS2-DT, TRAPPC6B, HSPD1, TFB1M, RPS13, ENSG00000270332, PPFIBP2, LOC124900306, FAM47E, GPATCH11, LMO7, ATG12, CENPW, AC016738.1, NIFK-AS1, LDLR, CDV3, CSNK1A1, GTF3C6, DUSP6, MUC13, ENSG00000181222, NDUFB6,
TRIM37, PSMC2, PRRG4, NFKB1, SMC2, DDX21, AC091820.2, ENSG00000216331, ENSG00000139323, TRMT13, ENSG00000267699, AXDND1, MLLT3, IK, ENSG00000250938, USP54, RCC2, VTRNA1-2, PPM1D, NFIA, IPO7, RMRP, RIMOC1, MAST4, ENSG00000270269,
EEF1B2, KIAA0586, LRRC41, AGBL5, EIF2S1, LOC124904769, ABCB1, GDF15, COMMD4, MOSPD3, CSDE1, Z93930.2, FAM151B-DT, IDH3B, CCT6A, LINC02889, PPP4R3B, ENSG00000274798, KCTD20, PJA2, Y_RNA, USO1, SKAP2, UACA, ZNF25-DT,
HILPDA, YAE1, FERMT1, RPL37A, SUB1, SSBP1, HINT1, OSBP, KBTBD2, NSA2, ENSG00000186854, MSI2, SNORA50C, RANBP2, ENSG00000271849, GAS5, EHF, PPP2R2A, RASGRF2, HEATR5B, NCOA7, PIN4, ATF7, SNHG1, MIR760,
PURB, RNU6-9, CSNK1G3, RBM7, NFU1, RNU5E-4P, CLDND1-AS1, TOMM20, SNORD118, DNAJC3, ELAC1, MFAP3, ENSG00000228506, FCHO2, CENPN, TSLIG1, TBCCD1, SPPL2A, MTUS1-DT, CYP2R1, NUFIP2, ZNF25, RBBP4, CLASP1, NUB1,
RNU5D-1, ENSG00000271918, RNASE11, TNRC6B, MALAT1, UQCRH, WDFY3-AS2, SMAD5, METTL3, ZNF239, EGLN2, FAM227A, TMEM62, SNORD45B, NAT10, CASP8, GSTA4, BTAF1, NCAPD2, THAP2, FBXO38, ARSK, KDM1A, NDUFAF7, CCDC90B,
NUP35, EID1, H3C6, ARID4A, WEE2-AS1, CFDP1, ENSG00000260170, LINC02363, LINC01623, AGBL5-AS1, TK2, DDX39B, ENSG00000226330, SNHG4, SH3PXD2A-AS1, C1orf74, LNCTAM34A, PSPH, SGTB, ZFC3H1, EIF4E, AKAP9, USP53, SNORD27, STK40,
CAPZA1, NUDT3, ISCU, ARMH4, NDUFS1, PANK3, TSNAXIP1, ZRANB2-DT, WEE1, C3orf49, HOXB6, MALSU1, DROSHA, POLE3, SESN1, MRPS30, HS2ST1, AL138963.4, CAPRIN2, RBM33-DT, ZFAS1, MYO1E, AC003991.1, TIMMDC1, CD164,
CLDN4, ZFP1, EEF1A1, OTUD4, RNY3, ENSG00000235677, NEAT1, TNPO1, FOXN2, AC090527.3, PIGB, PPIH, DNAJB11, MAPK14, C16orf95, PLPP1, NAA15, C11orf71, NDUFAF5, TIMM9, CCDC163, TMF1, ENSG00000184220, ZNF778, NRBF2,
SLC38A6, SNORD12C, UTP20, SRI, ACAA2, MED7, CLIP1, WDR89, GATAD1, LOC124900275, CREBRF, MAN2A1, RNU5E-6P, ENSG00000280987, DCAKD, TPT1, RNU6-433P, SLC35D4, INTS12, KIF16B, LRP10, SASS6, CCNG1, INTS9, DDX60L,
MAB21L3, YJU2, RN7SL181P, KTI12, ENSG00000246323, ENSG00000259498, TMEM126A, FAM114A2, ZKSCAN3, SRP54, SNORD28, ENSG00000255663, SLC25A25, RABGGTB, DCAF17, PLS1, NARF, NARF-AS2, SF1, CKLF-CMTM1, MRPS33, GDF9, CD274, NOL8, H4C16,
PITX1, ENSG00000187534, ZWILCH, POLDIP3, RBM19, CPLANE2, AC092941.1, ENSG00000259088, PRKAR1A, UBR4, YARS2, CKS1B, FIP1L1, ZBED3-AS1, ENSG00000203546, CABLES1, LARS1, MMACHC, NFATC3, GABPB1, ZRANB3, SH3RF2, POM121, HEATR1, AC051619.7,
SKIC3, TADA1, CCDC107, RHOV, CTNND1, SP110, DUSP16, RIMKLB, ZBED3, GCN1, SECISBP2, MED16, AHR, RPL21, OPA3, TAF15, SLC39A9, MSL2, UEVLD, PREPL, INCENP, FAM81A, UBE2D3, PPP1R12B, DBF4B,
TRAM2-AS1, NEK9, ENSG00000240761, WDR20, EIF3H, CDC14A, ENSG00000272888, RAB33B, TBC1D19, MARVELD2, HNRNPH3, FZD1, ITGA6, VMA22, PPM1J, ZBTB4, BBS4, KRR1, SRP14-DT, HAVCR2, NBEAL1, ZSCAN5A-AS1, PITX1-AS1, RRP12, ENSG00000273184,
ENSG00000282278, MIA2-AS1, RPL22L1, HSPA8P3, CRAT, BLOC1S6, ZNFX1, AL049780.2, C5orf15, PWWP2A, SETD9, RNU6-2, ENSG00000259060, AL359258.2, CHRNB1, ENSG00000225205, NAIF1, BOD1, NOL6, KLHL27, ENSG00000228437, NDUFC1, IMMT, ENSG00000274760, HOMER1,
FAM13A, MIR4258, POLH, ERI2, FKBP14, MFN1, SLC3A2, MMS22L, TMX3, LOC100421622, ADSL, RACK1, ENSG00000224856, ENSG00000272662, NPTN, CENATAC, AC007250.1, PWP1, BRAF, CDC50A, HIGD2B, REXO5, COMMD10, SART3, AGR2,
PRELID2, ENSG00000225039, CEP57L1, MIR3684, UBC, CDS2, ZNF747, SHC1, SNORD104, GRB2, KRIT1, RNU5A-1, SBNO1-AS1, CLCN3, ESF1, KDM2A, PEX2, SNRPE, SAMTOR, SEC23B, TEX9, LINC02068, PSME2P3, LOC100131496, SPINK13,
GRPEL2, LSM8, ATF7-NPFF, C4orf36, USP3, AC091271.1, RPL37A-DT, SLC50A1, MOCS2, HNRNPAB, NSMCE3, ZNF775, MRPS30-DT, MCTS1, ENSG00000278217, SNORD72, NEDD4L, SHC4, PPIB, ATP6V1D, ENSG00000234690, HEG1, HYI, MRPL48, BCAR3,
IRF2BP2, MIR3189, ANP32B, PMS1, SPATA1, PSMA3-AS1, ZNF354B, IL20RA, RPL31, SENP2, COL17A1, LSM5, ENSG00000279696, DDX42, FBF1, CUL2, DTD2, RPS27L, MSANTD3, STRIP1, HSP90AB1, ATP10B, ENSG00000272896, ZSCAN5A, PLEKHA8,
WBP11, NRL, AGL, USP8, ALG1, ENSG00000250061, APOL2, ENSG00000281311, ENSG00000179038, CCNB1IP1, H3C1, DNMBP, ENSG00000244879, LMAN2, TRAF3IP2, ENSG00000228293, CNOT3, DUT, RNU12, ENSG00000229666, REEP3, ALKBH1, YTHDF2, GULP1, MAD2L1,
Z93241.1, UMPS, SPINK5, LOC124904154, KIAA1191, SCLT1, NAMPT, ATP5MC3, HOXA-AS3, BAZ2B-AS1, HARS1, SNCAIP-AS3, IMP4, ERLIN1, CETN3-AS1, SNHG25, UFC1, KDM4C, ENSG00000282682, RAB27A, RPL37, H3-3B, MCCC2, ENSG00000258704, HNRNPU,
JUP, KLF5, LRBA, ALG9, UQCRQ, METTL8, SRP72, GARS1, CSNK1G1, GFM2, DDIT4-AS1, WDR55, ENSG00000261459, FER, VWA8, CNOT2, LOC105370532, RNY1, GHET1, CEP120, BHLHE41, ALDH1A2, DPP9, ENO1, SNHG8,
TMEM237, H4C5, ITM2B, PCNP, ZGRF1, TMEM68, RANBP10, PLAC8, KDM4B, DCAF13, ERI1, PFAS, TMEM141, RPRD2, AC092941.2, XPO5, CLDND1, ORMDL1, ANKRD17, ZNF217, CTDSPL, ELF1, ATG14, GNAI3, ZBTB37,
SUPT7L, AKIRIN2, CCNH, MAGOHB, RPS15A, HNRNPH1, ERH, TRAF7, G3BP2, STIM2-AS1, MRPL51, UTP25, EFCAB14, TBXAS1, VTRNA1-1, EIF4A2, VAC14, JMJD1C, ASPM, POU2F1, ERGIC2, HILPDA-AS1, THAP9, ENSG00000233825, NDUFA2,
RPL4, DNAJC2, GNG5, PCNX4-DT, PPIA, R3HDM1, PTPA, CLTC, CBY1, AC007950.2, AK2, SNAPC5, CAPN7, PTGES3, SNORD13, CKLF, TIRAP-AS1, IWS1, NBAS, COX6B1, SEC31A
